skeletal muscle (part 3 of 3)
Homo sapiens, Harmonizome dataset HPA Tissue Gene Expression Profiles

A usually voluntary muscle made up of elongated, multinucleated, transversely striated muscle fibers, having principally bony attachments. (BRENDA Tissue and Enzyme Source Ontology, BTO_0001103)

Set type: tissue
Association: gene-tissue associations by differential expression of gene across tissues
Measurement: gene expression by RNA-seq

Low expression, continued:
EFNA5, MFAP3, ZNF22, B3GALT4, TNPO2, ABI3, SAMTOR, IL7R, EME2, ZNF140, RAB14, RAB34, TMEM106B, RPL34, TNFSF13B, EPHA7, FZD2, ZNF548, COPE, STMN3, ZNF639, ECE2, RELN, GPR153, AP2M1,
BTN2A1, RIPK4, B3GNT9, DOCK1, PHEX, ID4, FKTN, ZNF880, RAB3D, EMSY, SETX, SCAF11, RAI14, SLC16A6, SLC30A6, NELFE, JADE2, ANKEF1, BEX5, RAPGEF5, SPRED1, MANBAL, B4GALT1, RPL11, CYFIP1,
SVOPL, SNX33, H4C3, DHFR2, SLCO2A1, H3C4, SMIM3, CNN3, DMRTC1B, DRICH1, DOLK, MGAT4C, SPART-AS1, ZNF836, LRRC14, CCL26, TUBA3D, CPNE6, TCP11, PCDHA4, STX19, MEIS2, H2AC8, GARIN2, BCDIN3D,
TNFRSF21, ZWILCH, ZNF43, LURAP1L, CCDC122, MATCAP1, DMRTC1, CRAMP1, ADGRB2, FXYD5, EEF1AKMT2, CRK, UNC119B, ZNF14, RWDD2A, GNG12, CPNE9, SAMD5, TBC1D12, SNX7, POP4, SCYL3, SPIN3, CTDSP1, RDM1,
TANC1, PAXIP1, CREG2, FBXO27, DNAJC8, MEX3D, NBEAL1, IGFBPL1, BIRC7, PTPRK, SARS1, PARVA, DNAL4, ZNF426, CMPK1, P4HTM, SENP7, POFUT4, PDPK1, PMS1, SOCS2, SCARA3, DNAJB9, PLEKHA1, ZNF506,
PXDC1, TGFBR3, UXT, ZNF624, DYDC2, CTSC, ICOSLG, FAM27B, GYPE, PTN, SH3BP4, IQCH, NIPAL3, TMEM128, GSDMD, KIRREL2, MYRFL, ZNF260, TBC1D22B, IGSF8, CCND1, XKR6, PPP1R9B, EGFL6, MAX,
FGFR2, MYO6, KATNB1, NCR1, ALKBH2, SNRNP40, FOXP4, CD79A, TSHZ2, CD96, ACP2, CTAGE15, UGDH, IFT70A, LAMP3, GRAMD2A, C5orf24, PGGHG, CDC73, TOP3A, WASHC5, SH3KBP1, WLS, ADGRL2, XIAP,
TRMT112, HLA-E, HSDL2-AS1, FAR1, AP3B2, MAP3K15, SLC12A3, SH2D4A, METTL8, CTAGE9, SEMA5A, EBF4, OVCA2, CNTN4, NIT1, MMP14, WDR89, MCM5, FBXL2, BOK, C5orf34, GNL3, TBC1D2, SRSF1, CTAGE4,
MIP, TP53I13, DNAJC6, ATP2C1, MIDEAS, TMEM259, GOSR2, PPM1H, APEX1, C14orf119, DPP10, CCL20, MED1, ACCS, PRDM6, ALG14, PPP1R12C, CCBE1, MTBP, TRHDE, H4C5, FIP1L1, TBX19, NLE1, PIWIL4,
NUP35, ST3GAL4, CHCHD6, CCNJ, SKAP1, RBM3, HTRA1, IDO2, HSH2D, CLDN16, BTK, CD276, PGCKA1, AFAP1, SORD, PCNX3, UNC13A, VPS29, TNFAIP1, OCRL, GPBP1, NFKB2, TRIM62, EOMES, WSB1,
ATP13A1, FBXL3, ETV1, TMEM64, STAT4, ADAM8, SCOC, QSOX1, SH2D2A, SNAPC1, NEXMIF, ZNF493, GLUD2, CLOCK, GRIPAP1, DFFA, TRPM6, PLAAT2, ACSL4, CFAP210, NRROS, SCGN, HDAC3, RXYLT1, TNIP3,
EDRF1, CTNNA1, SBSPON, PRRC2C, CD27, KCTD5, ZNF367, YY2, ACBD4, RNASE3, IPPK, ELOVL4, SHC1, VPS37B, CAPS, NDFIP1, CRTC2, HAPLN4, SWSAP1, SIDT2, TXNDC9, EFEMP1, PLA2G1B, SLCO2B1, IGFBP1,
PLEKHH2, EEF2KMT, CTSW, CHTF8, CCNL2, TUSC3, RAB33A, IL18R1, ZNF275, ADAT2, BOD1L1, RUNX3, IL18BP, FUT2, TOR1AIP2, MROH1, BROX, BAZ2A, IFITM10, FBXO15, RFPL2, CADPS2, S100A9, GDPGP1, SYT11,
NCKAP5, CMTM1, DGKH, UBTD2, IL16, VAC14, CAMKK1, GPR141, TRAF5, ZNF189, RNF44, SLC20A1, NAV2, TSC22D4, HMGB2, TIAL1, GPRC5A, PLEKHF2, RAC2, ZNF611, NAF1, CCL24, MOCS3, PFKP, ZNF616,
LYPLA2, SLC22A16, EPHA10, CHPF, PCDHGA10, TCL1A, SLC6A12, STX10, ZNF711, CDC42EP1, SEMA3A, ZNF470, TAPBPL, PCDHB13, GLP2R, ASIC4, ZC3H13, PNN, PPP1R8, ZNF730, SAP130, KCTD11, ZC3H7B, HDDC3, CCT2,
REEP3, SAR1A, DDX6, IRF2, RTCB, ZRSR2P1, KLHL11, ALG3, UBE2Q2P16, ETV5, HYDIN, CTTNBP2NL, DNAJC5, BCAS1, ZBED4, MYBL1, CASP1, SLC39A1, POLR1H, RAB11FIP1, CPA2, POU2F1, BANP, MFSD8, KDELR3,
LMBRD2, SAMD12, ZNF460, TCIRG1, RUSC1, TSPAN31, MSR1, FBXO11, GPR176, TULP2, SET, ZBTB26, CDH10, C3orf36, CSF3R, DTYMK, IL5RA, ERGIC2, MTMR4, SELL, UTP14C, BTN3A3, PRKD2, RND3, VMO1,
HYI, SLC4A7, TMEM144, ZBED3, KIR3DL2, PLOD2, IL1RN, SPAG16, CPXM1, FAM30A, LRRC34, KIF5C, GLRX3, DENND1B, BAG5, EXOC5, TRNP1, THEMIS2, HPGDS, C2CD2L, COXFA4L3, CD52, SMAGP, PLEKHG1, FBXL9P,
ZBTB1, TMC6, XYLT1, IRF2BP2, FDXACB1, GLOD4, LGALS9, ZBTB38, ABL1, LDLRAP1, KPNA2, AKAP3, LTF, ANPEP, MLKL, ZNF551, XKR8, PKIB, CDCA5, EVC, GALNT5, GCLC, SIGLEC12, SYT9, RTL5,
ARFGEF1, EPHX4, MTPN, FAM81A, ALDH7A1, LMF2, AIG1, ZC4H2, MTMR8, DPH7, KIF5A, TMEM9B, ARHGEF12, LINGO1, KCNT2, ZNF782, EWSR1, RBP5, LPP, TNFAIP3, SELENOP, ZNF487, CSNK1A1, ZKSCAN4, PRR14,
EXOSC2, STEAP1, MMP16, LRP11, ZNF195, PTGER2, PCDHGB3, NPTXR, C17orf100, RELA, RPL7L1, AP1G1, PEAK3, MTUS2, GPCPD1, PCDHA11, INSYN2B, TRIM35, COIL, CBS, TOP2B, ARRDC4, MAD2L1, ADGRE1, HDHD2,
JAGN1, GCSAM, MTPAP, PRDM4, PCDHGB1, LILRB1, PHYKPL, TSPAN6, ZC3H12D, GTF2H3, C1R, TROAP, GCNT3, SAMD11, ST6GALNAC3, CD70, SDC3, SMC4, FAM24B, NPFFR2, TREX1, CYB5A, GPC3, ADAM9, ANXA2,
MAPK7, MAGEH1, INO80E, AHRR, FBXO28, DLGAP2, USP16, ADAM12, H4C16, THY1, CITED2, CCR9, VAMP8, MATK, MMP1, CNPY4, XYLT2, RNF125, PPIL3, ERICH3, COX18, GGT1, PRLR, SEPHS2, ZNF566,
SLC7A7, SLC6A9, PHETA2, LOX, QPRT, HFE, AACS, LRRC42, SMU1, FKBP1A, NXNL2, EXOC7, CST3, EDNRB, SGMS2, PEX1, LTA4H, RTL8A, CCDC148, DCAF16, TTLL3, ICA1, RNF13, C1orf52, CD9,
VIPAS39, GLIPR2, CD300LB, SAXO5, HIPK1, STEAP2, MCL1, FLT3, DISP2, TRAPPC13, FAM184A, HSPH1, CLEC12A, DNASE1, CXCL2, DNAAF19, CUX2, SRXN1, STX18, FNDC4, GOLGA8A, CIAO1, SLC16A14, WWC3, ARHGEF26,
RNF19B, CST7, SLC16A13, ETS1, PAQR6, ZC2HC1A, FCGR2B, MPP3, MYO1B, EMP1, PTRH2, AP3D1, CCN2, LMLN, CWF19L1, ACP6, TMED2, PPA1, ZNF461, COL25A1, CENPT, INPP5D, KRCC1, TMUB2, KCNAB3,
THBS2, CEP97, EPOR, WDR20, TBC1D9B, NONO, INTS4, MED13L, YTHDC2, CNOT2, RHOC, LCN12, VSIG4, RHBDL2, KIFC2, PRKD3, MAGEE2, PSMB4, NLGN4X, FIG4, PAK1IP1, PCDHAC2, CASP12, SH3GLB2, DEPDC5,
C18orf54, HLA-DRB1, NEIL3, TRIM68, PPP2R5C, TMEM168, RSPO4, SMN1, CNTROB, CKS2, GINS3, NCKIPSD, OLFML3, PPP2R2D, HAPLN1, C2orf66, TMEM86A, CREBZF, AMBP, EMC7, RASEF, CABIN1, AP5M1, ZNF527, TEKTIP1,
SLC26A7, CCDC150, MYO1E, SLC6A16, EEA1, HRNR, FOSL1, FBL, EFL1, PARD3B, PCDH15, AKAP5, WDR55, SULT1A3, ORM1, PURA, TSSK6, EMP3, HORMAD1, RFX2, ATMIN, PLPP3, PROSER2, ZNF345, ARHGAP42,
POLA1, NCF1, TIPE3, PEPD, BORCS5, CHD1L, TDRD5, SH2D6, MSH2, BRPF1, INTS3, ABCA1, PCSK5, PLAAT4, ITFG1, CCRL2, CENPBD1P, CLEC18C, CCR8, WWTR1, TNRC6A, KANSL1L, AKAP10, MYO1G, SPOUT1,
PTPN12, NUP98, FOXD4, MELK, CNIH1, PROS1, SMCR8, PNMA2, BGN, ADAMTSL1, ITGAM, NEBL, ALKBH6, IFNAR1, ZNF529, ZNF549, ARL6IP6, FJX1, ZBED2, ZMYM4, PCDH17, KCNF1, NCAPG2, CTNNBL1, AREL1,
CDC45, PREX1, SIRT7, PCSK9, SOAT2, PRAF2, KCNE1, DOCK8, SAXO1, KDM6B, NOS1AP, NRXN1, JMJD4, PRMT3, PNPLA8, RAB3GAP1, FUCA1, LYPD5, DUSP16, PRAME, ARMC1, PML, SMIM5, SLC10A3, SBNO2,
CDC42BPB, HTT, PLA2G4B, ACAA1, CLINT1, ACD, OAS2, ITLN2, CXADR, CBX3, TSTD1, MAEA, TNS3, CASP9, NUF2, NCAPH2, ARHGDIB, TRMU, CENPA, GNPTG, IL23A, MMP24, NEFH, NVL, NAXD,
ELF3, CDCA8, CHRM4, YIPF2, COL18A1, ZNF227, TRDMT1, VRK2, TMEM115, USP27X, TYRO3, FCRL5, PAXIP1-AS2, MSI1, FMNL1, DHX30, GCNT2, CXCL11, IPO9, NLRP3, ADH4, TTBK1, BCO1, RFC2, CERT1,
CCR7, CEP83, ZNF846, CNTN5, GUCY2D, MED12L, GPR107, TMOD2, SOSTDC1, TADA2A, SH3PXD2B, GNA14, ELN, UNK, ABCG4, TRPV2, SLC35E2A, IDS, DPP3, GLI1, ZMYM2, CCDC30, ABCB9, MIR1915HG, GDI1,
ZNF467, GABRB3, DSEL, HOXD1, KIF4A, EIPR1, QRICH1, CXXC1, KLHL35, MAG, H4C9, LRIG3, CAMSAP2, BRPF3, KCNH3, SAP25, CMKLR1, VILL, FBLIM1, VPS11, RAD54L2, TENM2, MRNIP, SUB1, RARRES2,
SNX6, ZDHHC9, SZT2, CIP2A, CDHR2, RGS7, P3H2, SLFN12L, CADM1, TRIM2, ST6GAL1, ADNP, TYK2, ZNF500, RABEP2, MMP23B, EP300, PBX2, METTL16, DENND10, MLANA, RBBP6, RREB1, VASN, SLC43A3,
TARS1, OLFM2, NT5DC2, BIVM-ERCC5, SGPL1, GADD45A, DKK3, CACNA2D4, TH, ABCC10, STARD5, ARL3, ESPL1, PTPN22, RFXAP, TSKU, BST1, GFPT1, NSMCE3, BICRAL, TGFBRAP1, OAT, HSPA14, NIPA2, LGI2,
PLEKHG4, CSNK1D, NR1I2, OCEL1, CSTF2, PCDH10, RAB18, LOXL3, RNF111, WDFY3, BUB1, NKTR, FCF1, ARL6, PRKAR1B, WIF1, FGD1, INTS6L, LMBR1L, ANKRD27, CD226, CYB561D1, ZFP82, ERRFI1, SUMO1,
RNF130, ZNF155, RAD21, KLLN, SH2B3, SIK3, ZBTB22, CAPN12, POLA2, HPS6, ZNF674, B3GALT6, PPT2-EGFL8, KCTD20, RPGRIP1L, ZNF561-AS1, KRT19, CEMIP2, ARHGEF28, HSPD1, CFH, CA9, NCOA5, DCAF4, KNSTRN,
LRRIQ1, CTSK, SSBP1, AK5, SULT1A2, GSR, SLC22A17, KSR2, PRRT1, C3orf62, ADGRF1, CDK5, WDR46, STX17, MAP3K7, GALNT14, GFRA2, TAF4B, CD68, MUC1, PUM1, CCL19, RBP1, CXCL17, SLC35F5,
UVRAG, SLAMF7, PAK2, RALGDS, ZNF365, EFCAB14, PPWD1, IL1A, GRAMD4, SPRYD3, GPR160, ANGEL2, TMEM141, GGA3, GNE, GYG2, ISG20, LRRC31, NT5C3B, TADA1, CHN2, MARS2, GIT1, CRIP1, EED,
SLC25A36, SNX32, RPL35A, OTUD7A, MARF1, CHMP1B, MYO1F, KLRB1, CCDC93, STARD3NL, TTLL2, AKT3, GOLM1, FAM135A, NAE1, CD82, SLC25A24, SLIT3, SYT15, MXRA5, HMGB1, DNAL1, KIF24, PGBD1, GCK,
CDC42BPG, BHLHA15, LPAR6, MYG1, SUSD2, TXNRD3, DLGAP3, BMPR2, CLDND1, LRRC19, SH3GL3, GGT2P, PSMA1, HSD17B2, IREB2, TMEM132E, AQP10, EIF4E, CEP192, AURKB, KRABD5, TUFT1, SCUBE1, CYFIP2, SDCBP2,
CRTAP, FOXA3, LRRC8C, TPCN2, MPPE1, RBMX2, TFPI, TRAT1, FBXO38, DNAJC25, PRR22, CPVL, SMARCA4, ANGPT4, AIRE, CCNJL, KMT2A, MX2, WFDC1, CHEK1, CDK14, BSCL2, ZNF177, TMPRSS4, METTL18,
NAIF1, ZNF503, FZD5, CR1, FSTL3, SLC27A4, KCNK3, POLR1D, COL14A1, TRAPPC1, LINGO2, WDR72, KIAA1549L, BMP3, TVP23A, WNT2, MFSD6, CRBN, SPECC1, ENC1, MYO16, KANSL1, BLOC1S6, CAPN13, CNTD1,
MICAL1, SEZ6L, NRBP2, BACE2, INCENP, SLC39A14, IFI6, CERS5, LRPAP1, CMTR1, RHBDL3, SRPK1, GGCT, HSF5, CGNL1, EFCAB7, MZB1, PHOSPHO2, CCN1, TRIOBP, OPCML, C1ORF134, PRH1, TAS2R10, FRA10AC1,
LINC02901, OCM, LILRA4, SLC5A11, RLN1, SOX30, GRID2IP, CACNA1E, CHGA, BRD8, IL1RAPL1, SF3B5, FOLR3, ARTN, LGMN, ACSF3, CPZ, KIR2DL4, LLPH, PRICKLE2, ZNF283, CSNK1E, GALNTL6, TAC3, GTF2I,
PAPPA, PHLPP1, CARMIL3, EPHA3, BRK1, CYP27B1, ANGPTL4, URB2, HIP1, LRBA, TEX10, RHOH, SLC6A15, APC, FNDC3B, EPHA5, UBE2E2, NEK2, IRAK3, CDKL2, RSPH1, OLAH, FSIP1, SMC1B, OR2A42,
DNAJC13, TPRXL, GRM8, RAVER1, CIMIP5, PCNP, CAMP, HCAR2, NOP56, CLECL1, ESM1, ARHGAP17, OR2A1, SLC75A1, SLAMF8, SLC35G1, CEMP1, CFHR1, EIF1AD, BEX2, RGS20, SIAH1, ZNF211, SPDYA, AMDHD2,
PCDHGA9, DPPA4, PRR4, GANC, TRIP13, VPS18, NAP1L2, KLF4, C3orf52, CFAP57, TBP, ZNF714, SLC1A2, B3GALT2, NCAPD3, CCNP, DNMT1, SLC36A1, DVL2, RNF139, HIC2, IRGM, SV2C, SH3YL1, CPOX,
PLCXD3, TEKT4, TRAF3IP3, CDCA3, CETP, NT5E, GCNT7, CDC6, DOCK10, RPS27L, SDS, PKLR, MAML1, GLIS2, RHOXF1, SERPINE1, PPP1R12A, PRIMA1, MSH5, GLS2, MED22, UBE3D, GATA6, LRRC41, CASP7,
SACK1A, GNL2, H1-3, AKAP12, FGFBP1, CFI, GZMA, GLIS3, PLEKHB2, MAL2, LYPD1, IFT140, SLC7A9, MICA, S100A16, BPTF, MT1H, NECTIN3, NFKBIA, CES1, PPP4C, MAP3K12, DUOX2, RNASEH2A, ZFYVE16,
NECAB1, CDON, DLG2, SLC44A4, PCDHGB2, SBF2, THOC2, PCDHGB4, LTO1, CDH11, PEA15, UBASH3A, ACVR1B, ICE1, OTC, IL1R2, REM2, CLEC4C, IGSF9, NPNT, ORC2, ROR1, PHF7, ZNF791, KCTD3,
RAB3B, ZNF202, RHCG, NSRP1, SKIDA1, H2AC11, BBS10, TMEM71, GRB2, SFRP5, ARV1, TLR5, ZNF738, LFNG, FAM149B1, PRPF3, SGCE, EXOSC4, RBM19, MPHOSPH6, DCC, MESP2, LHX4, IGFBP2, DEF6,
BDH2, SNRPB, ING4, CLDN20, CLCN3, AGR3, GCG, RSL24D1, FADD, CLEC4M, CHN1, GLYATL1, GAB2, DISP3, HNRNPA0, ELK3, ADAMTS2, CPNE1, NEK5, NTNG1, ZNF3, RCVRN, NFIA, COX6B2, PHF5A,
TPD52, HLTF, NIN, SAP30L, SMAD5, DGCR2, SNX25, TMEM54, CEACAM5, ABCB5, CYP4V2, TMEM129, CRYBG3, SMCO3, MAK16, SRSF5, NOSTRIN, SIGLEC14, SP6, NPY4R, TRABD2A, MSL1, CFAP69, SLC11A1, ZNF555,
PIP4P1, LIG3, SYT5, CALCRL, SLC35G2, MDGA2, SPTSSA, NR2C2, DTX1, SERPINA3, EMG1, BHLHE22, IGSF5, MINDY4, PCDHB11, FBF1, MAPK3, CHUK, ATP10B, RNFT2, ZNF790, LRRC63, SLC68A1, EPB42, SULF2,
KCNJ15, DDR2, RYK, STXBP5, SPRTN, FAM171A2, EPHB3, COPZ1, HMGA2, NDC80, DBT, SLC28A3, BMP2, EPHB4, ATPSCKMT, VCF1, FTSJ1, OGFR, ADGRL1, HEPH, GPATCH2L, XPO1, DLL1, TSHZ3, ATXN2L,
AIP, NR1H4, GLCCI1, PRORP, TTLL5, ZNF586, CNOT10, ELMO3, CENPQ, LPAR1, ZNF48, NFE2L3, ODAM, DCLRE1C, PYGO2, MAPKBP1, ZNF347, STAM, KIAA0040, ZSCAN4, CLIP3, SAE1, NRBF2, ELK4, VEPH1,
EPN3, TNFSF10, KCNN1, TNFRSF1B, AHSA2P, AAMP, VIL1, ABCD2, OSCAR, TRIM52, ZNF770, PPP2R5A, KLHL3, TMEM192, HSD17B4, HPF1, HPGD, ANKHD1, CCR2, HRH1, SLC4A2, S100PBP, CPT1C, PGBD3, ZNF384,
DKK1, CRYZ, RPF1, GOLGA8R, RNASE4, CFAP20DC, DEDD2, CDA, ARRDC1, SKA2, GTF2F1, CDH3, ZNF143, CDC123, VSIR, CNTN6, CENPS-CORT, APOL1, TSTD2, ZNF691, TBC1D31, CD300LF, FYN, IL13RA2, PHLDB2,
GP2, KLRD1, INF2, OSTM1, CRMP1, PAK3, ABHD10, ZW10, BPNT1, UGT2B17, GNRH2, DRC11, RB1CC1, PDE10A, EDN2, PCDH7, PEDS1, SLFN14, PID1, DENND3, SYTL1, CDK1, MS4A14, KLB, CCN4,
ZFYVE28, RPL31, SLC8A2, LCK, DMTF1, TRMT2A, RBPMS, GPBP1L1, STRIP1, CLMP, MT1M, ZNF582, UPF2, BCL3, NOP2, SYTL4, ZBTB10, ITPRID2, RARA, KHDC1, ZNF808, NKAPD1, MYLK, SPATA17, STING1,
PPIE, MISP, ABHD17B, GNB3, TULP3, HARBI1, ONECUT2, RNF167, FBXW8, ST8SIA4, DAXX, ZNF35, CBR1, GTPBP2, CLSTN1, BEND4, NOL12, KIFC1, GPRC5D, SUPT7L, ETV4, ZGPAT, STX4, STRC, AGGF1,
ITGAL, PTGER3, LAT, OPN3, SRPRA, PIANP, PLEKHD1, DNTTIP2, ZNF706, SLC35B4, PDZD11, EID2, GRM1, TAF1, DNER, UBE2I, NHSL3, CDKL4, WDR1, SLC24A4, YIF1B, ODAD1, FMO1, ANKLE2, ARMC12,
SRFBP1, MALT1, MORN3, GUCY1A1, ACE2, TSPAN32, CDCA2, CCDC68, FAM227A, ARL1, RCC1, ZNF281, NOLC1, DCK, RAB37, CLGN, RBM6, USP20, P2RX2, S100A10, HTRA2, UTP23, CCT4, RPL17-C18orf32, BPNT2,
DERL1, CTTNBP2, LRRC18, TYMP, FBLN7, RASL11B, ZNF570, VAMP1, PGS1, ZNF625, GRM6, SFTPA2, PSMB2, CUX1, ZNF614, PPP1R13B, PAPPA-AS1, COL13A1, ABI2, VSTM2L, RPL5, PM20D1, TERF2IP, SERHL2, GEN1,
DNAJC9, FGF14, CIMAP3, ATG16L2, LUC7L, SELENOM, PPIL2, GINS4, STAR, ZNF222, HTR4, DCDC1, TAMM41, RGS13, FUT7, TBC1D13, FGL1, RAPH1, KANK4, CLDN3, RAB43, CAPN11, RAET1L, FKBP10, KCNIP1,
ICE2, RAP1A, SRP19, C4BPA, TRPS1, SPAG9, ADRA2A, DDIAS, RSRP1, PPP6R3, EIF2A, LRRIQ4, ARRDC5, LPIN3, PYURF, MTRNR2L4, FRRS1, LPO, TNFRSF17, SLC8B1, JMJD7, PI4KB, CLEC2D, MNMIP1, TMEM139,
CHMP1A, ZNF16, CYP26A1, TRIM39, ZDHHC15, WNT3, NUDT15, TP53BP1, ARHGEF10, RGS4, IDH1, MRFAP1L1, QTMAN, FBXO30, IMPA1, ZNF77, PYHIN1, MUM1, CDHR4, ZNHIT6, FIGNL1, TPD52L2, ZNF324B, MBTPS2, LRRC4B,
GPR68, SMIM29, DIDO1, UBA3, MAST4, ARL16, WDR41, PGAM4, CD5, C2orf42, TSHZ1, SARDH, RPGR, TCAF1, TRPM8, FYRD1, MBD2, CARNMT1, KCNC3, ILF3, EFNB3, KCTD12, RFX5, ZNF185, NUP205,
ING1, B3GLCT, HACE1, RBMS1, ZNF677, ABT1, LBH, CHRM2, IGHMBP2, EDAR, ROM1, SH2D5, MXD1, GTF3C2, MIOX, SDC2, PLEKHA7, SORBS2, PRR5-ARHGAP8, MLF2, ARL4D, TRIM56, DPM1, DSG2, ATP13A2,
PCDHA12, STT3B, ZFP30, CUBN, RTN1, SLC31A2, CFP, ZNF135, MGST1, SLC7A3, RAB42, FHDC1, TMEM184C, PDZK1IP1, CAPN10, ZNF608, SNAP29, GXYLT2, ST20-AS1, GSKIP, RETREG3, METTL3, AGO1, TBC1D20, RPS6,
ZSWIM3, SLITRK2, GPRIN1, GPN1, COL23A1, EXOC1, ADPRM, ZYX, HEATR5A, FBXO17, TSPAN5, PHACTR3, UTS2B, RBMX, JRKL, CALCB, UBQLNL, MAT2B, RPS6KA6, PTGFRN, PDCD7, PRPF39, SAMD10, ZNF18, CAB39L,
STK38, NOD1, OTUB1, YTHDF3, LIMA1, DACT1, WDR3, MDM4, C11orf58, PITPNM1, ACACA, CCL11, CDK13, CTRB1, PIK3IP1, TCEAL2, METTL2A, KLHL4, DBR1, ERVMER34-1, ARF5, INPP4A, INTU, PLD2, RBM34,
ERICH6, TRAM1L1, RBM41, PCID2, NSD1, LILRA3, MARVELD3, LANCL2, HSBP1, ARL14EP, SPIRE2, ZNF689, HAO2, SRSF2, FMOD, PLEKHS1, LARP4, ZC3H12B, SMG8, AJUBA, PDCD2, KITLG, PRIMPOL, ITPR3, STARD13,
RAD51C, C2CD3, MUCL3, POLG2, KLHDC8A, TBC1D16, ABHD5, TRMT61A, VPS39, PCDHGC3, VCPKMT, BTBD9, ZNF225, RHOB, JAKMIP1, ACSL5, CD109, CENPL, NCAPH, DIP2A, ARL8B, PTK2, ARFGEF3, CSNK2B, TAC1,
SHMT2, PPP1R35, HNRNPH2, NAT2, CD40, CHST2, SMN2, RBM39, THAP2, TMEM150B, CCDC121, SDF4, PTPRT, CCDC88C, TREM2, DEPDC4, TFAM, TUBGCP5, SRPX, LNX2, CHD4, GGT5, CFAP157, LSM12, ZBTB35,
TANK, PIERCE1, RNF170, LINC01550, ATE1, TREM1, FAM135B, ATOSB, OXER1, UEVLD, PSME3, KAT5, EVC2, FERMT3, ANKRD22, ZNF626, ACTR6, THBS3, MBD5, XRCC1, CD209, POLR1E, MAGED1, PSIP1, EHMT1,
HYAL2, SDC1, E2F4, TMEM37, SLC26A11, FGF2, INTS9, KIFC3, ZNF280B, ECHDC1, ARF6, OBI1, CYP39A1, CEP126, CSPP1, HNRNPAB, REEP6, EHF, CLCNKB, CCNB1, CD300A, LRRC75B, GALK2, SPTBN1, CCZ1B,
INPP5K, GRID1, ARHGAP20, TMEM9, JAK1, TG, SLC9A6, LINC01545, H2BC9, ADAMTSL4-AS1, NANOS3, EMC1, RAB19, KIAA0513, TUBB6, NSG1, EXTL2, HTATIP2, PLAAT5, AP3M2, MRPS14, HHIPL1, GH1, APOBEC3H, NCBP2,
LSR, IL27RA, BCL2L11, TSPAN12, ZNF79, NIBAN3, LRWD1, GJB1, DHX36, MT1G, NUMA1, FAM180A, VPS37C, SNRPB2, PEAK1, KLHL14, TLL1, TACR1, KCNK10, SMARCAL1, SGPP2, CCT5, KLK13, JAM3, CPXM2,
CRNKL1, DPEP2, TBX21, ZNF100, CENPU, DDX47, HSD17B10, ZNF397, AKAP17A, CDH1, PUS3, ANKRD12, AP1M2, SNAI2, NUB1, ZNF610, DACT3, GOPC, MCTP1, FDCSP, GPBAR1, LRRC4C, MED15, PIGW, NTS,
SLC35D1, LDOC1, ZNF112, TTC38, DESI1, CD63, SLC18A2, DNAAF4, COLEC10, FAM124A, WDR93, HMSD, HNF4A, TUBGCP2, ZNF585B, SRRM3, RBM22, ZNF99, SUPT6H, BEND3, REN, RTL10, KRIT1, VPS33A, CHM,
DYNC1I2, SLC5A6, ABCD3, LYLDT1, EFCAB12, PABPC5, PDRG1, PABPN1, CLN6, PCCA, PIH1D2, BDKRB2, KLHL5, ZNF623, MEIS1, PRR19, HP1BP3, LSM6, C9orf152, VPS53, ANKRD11, LINC02691, RBM46, TNFSF11, FCRL2,
RUNDC1, REG4, ZNF891, REXO2, FBLN5, SNX29, UNC5B, PGAP2, LOXL1, SERPINE2, SLF1, MMP25, TCHP, ZRANB2, LEO1, SYAP1, KHNYN, GATA5, PAPLN, ZNF234, SH3BP5, NSL1, FAM3B, ACRV1, MOSMO,
CRISPLD2, UPRT, HIVEP3, FSD1, SYBU, N4BP2L1, BICRA, TEFM, VTI1A, CENPM, ZKSCAN3, TCF19, BAMBI, CHKB-CPT1B, HACL1, CHD8, CSRP2, DUS2, ZSWIM8, MRPS21, BCL2L14, ZMYND19, BRINP2, MRTFB, GABPB2,
FAM216A, SOS1, TRPC1, C19orf25, RNF6, SPAST, CBX8, B3GNT3, MCCC1, FBXO21, RHOA, MATN1, C4BPB, OGT, DYRK4, MAD2L1BP, CATSPER2, CCDC102A, GPR27, TMEM44, DDX41, BRSK1, TBCD, FAM171A1, EXOC3L2,
MIPOL1, CILP2, OVOL2, ZNF773, TMSB15A, MMGT1, NAT10, GCGR, ABI3BP, ZEB2, CDRT4, SALL1, SYNE3, NCAPD2, MAN1C1, CIMIP6, FOXD1, NFATC2, KIRREL1, E2F1, FBXO44, ST20, ELL3, RCN1, FCRL1,
TOMM22, MEAK7, ZNF621, HK3, ARHGEF9, GABBR1, CNOT9, STS, GDF15, MT1A, DCLK2, SRP9, SERINC1, PDZK1, XPO7, C8orf33, THSD7A, SSBP3, TMEM185B, MIA, ZSCAN29, CALD1, NBL1, ENPP3, TTLL6,
BNIP2, MAL, PRRT3, STX16, CLCN7, CARD11, IGFBP3, BORA, LINC00923, KBTBD11, CYB5R3, CLEC4G, MAB21L3, AFAP1L2, FTSJ3, PABPC4L, HERC3, GPR63, NEK11, TAF9, AAAS, HNRNPUL1, STEEP1, HMGN4, NEIL1,
KATNBL1, RBMXL1, MTF2, PNO1, ASTL, ZNF573, ERCC6L, FGG, HSP90AA1, ST8SIA1, SMPD4, ZNF431, SLITRK6, SEMA4F, BATF3, ZNF75A, PIGN, AP4M1, NUP93, ASAP2, NUTM2E, FBXL4, PRPF31, NELFA, DHCR7,
CNOT3, CLDN11, TRADD, SALL2, CFAP276, CYBA, CES2, IST1, TARDBP, RUFY2, LRCH2, ANTXR1, SPATA12, GON4L, C1orf198, CELA3A, GPR75, DDX17, GAL, CLEC17A, DOCK9, ARHGEF39, FCHO1, ARHGAP4, MVK,
SMG1, RRN3, PARD6G, TMEM43, DRC12, LARP1B, CSMD2, SIPA1, SAMD3, MCM6, SUSD3, PDE9A, TMEM50B, ZSCAN9, CFAP221, GPR155, HBP1, PON1, P2RY10, PDZRN4, RUNDC3B, C22orf46P, ACSM2B, OMD, ZFHX3,
MFAP4, HDGFL3, KIAA1755, CLDN24, TMEM230, NFATC4, ZNF250, ARSJ, FAM20B, FNBP1, ARPC4-TTLL3, AARS1, LIN7A, SLC30A10, WDR31, MTCL2, GLT8D2, FOSL2, PPIL1, PSKH1, ZCCHC9, NEDD9, ZNF814, NUP107, NALCN,
LMO3, NAT8, LRMDA, PIK3CB, STAB1, ATP2C2, CRIPT, GZF1, PRRC2A, SLC25A51, RFK, TNC, WNT5A, STX7, ZNF440, SLTM, UBE2E1, CINP, RNF213, FOXA1, ZIM2, KCNRG, LRRC73, ADGRL3, FHIT,
GALK1, ZNF596, TAFA3, RDH10, XDH, PHF24, LRRC17, RPS3, SETD1B, GGTLC3, DUS4L, NFX1, CDK18, SERPINH1, ACIN1, ANKRD34B, TOR4A, CCDC87, GRIK3, WT1, FAM27E3, MPPED1, BRAP, GPSM1, ZSCAN25,
TCFL5, ASIC2, RPP30, TTC31, ILK, STAB2, TEKT3, INPP5E, TMEM258, DKFZP779L1853, ATP8B1, HPR, FSCN2, CCL22, WDR59, METTL2B, ZNF497, RNF148, ANG, PSME3IP1, SIT1, BFSP1, GABRB1, GOLGA3, THBD,
CSTF3, DRC1, SLC16A2, IL33, SRMS, ARIH2OS, TJP1, C6orf47, ITPRIPL2, RNFT1, CD40LG, PPA2, LRRK2, CNOT1, GABRA2, PSTK, TTC9C, ZFR, DENND2B, RND2, MS4A3, EXOSC9, PDCD11, ULBP2, MAPK14,
SPATS2, HVCN1, CST1, ORC1, ABR, UMODL1-AS1, ZFYVE21, ZNF454, ANKZF1, MLLT3, ABCA4, TMEM62, BLOC1S5, GNAI1, STOM, CABCOCO1, DPF2, FAM20A, RMND1, MAP3K11, ARHGAP26, DRC7, OTOGL, PHF21A, TRMT61B,
RTN4R, C9orf50, KRT6A, DPYS, YJU2B, GRB7, PAAF1, ZNF175, FIGN, TRPC4AP, EML2-AS1, CRYZL1, VEGFC, CFAP300, C9orf85, CFAP74, CACFD1, PIR, NGDN, ARHGAP33, RALYL, QNG1, CYB5B, NUTM2B, EDC4,
CELA2B, ZKSCAN7, KIF5B, NAALADL1, GNPDA2, NXF1, SNX24, ZNF391, PSMB1, NEMF, ERCC2, CERCAM, IL27, LZIC, SERPING1, PRELP, RBM48, CNTN1, TDRD1, MATN3, MRGPRE, LIN52, MYO15A, ACSL3, NAP1L1,
NPC1L1, TCF4, LIG4, SCO2, THOC6, CEP170B, NLRP7, CD247, IRS2, CA10, EPB41L5, TAT, RELB, ATG10, ABLIM1, CHRNA7, LRP5L, ANKRD61, CCL21, CST2, CD58, LPCAT3, P4HA3, SPATA46, LGALS3,
SOD3, UBR1, ZNF578, FAXDC2, SLC5A4, GNG7, ZGRF1, PDXDC1, IL12B, ERH, B3GALT5, ARMH4, RNF212, DPY19L2, PDGFRA, OTUD3, WWC2, IRAK1BP1, PNMA1, CHRDL1, AQP6, B3GNT8, ELP1, REG3A, F5,
ABHD6, ITGB7, HMGXB3, EBF1, PPP1R13L, C1orf159, ACP1, CYP4F2, SPDL1, MED4, NPIPB6, TCEAL3, TRMT1, PCDHB3, GJA1, LIG1, TGFBI, MUTYH, ESF1, WDR6, SLFN5, EIF4H, FRMPD3, CACNB3, NUP58,
FBXO25, BRD1, BBS7, SRSF11, SPMAP2L, RABGGTA, S100A6, EPHA2, TDRD12, LIPN, PDGFD, RFPL4A, C6orf58, DRAXIN, ARHGEF1, NLRP1, PCDH18, PDIA2, ZNF618, SERTM1, SCLY, PACRGL, TTC5, THAP6, ROBO3,
CSGALNACT2, POLE2, UBN2, CARMIL2, ZBED5, DCAF10, WASHC3, COL9A3, RNPC3, COL5A2, HCST, GBP2, GOLPH3L, TIPRL, HSPA4L, RABGGTB, EXOC8, MEI4, PLS3, CYS1, USF1, BRCA1, RPL13A, CALHM1, FAT1,
NAA15, CCNK, FAM161A, UBE2D3, MAP2, THSD7B, CTSL, DAB1, SCIN, PAPSS2, GET3, ABCD4, UPK3BL1, LAP3, SH2D4B, CYB5D1, PRKRIP1, DCBLD2, UBASH3B, RNF152, ZNRF3, UBE2L3, PEX3, LYVE1, PLK4,
GAREM1, KPNB1, NUTM2D, DEF8, TMEM60, HAUS5, PROSER1, SF3B3, SLFN11, KLHL10, FAM86B1, CRISP3, EIF3E, SNX4, IQGAP3, CTNNAL1, ARMCX3, TBC1D10C, STX8, COG2, GPR22, EIF2B1, PDE5A, KCTD1, DLX3,
HDAC2, PCSK7, ORM2, MBNL2, SYF2, PRIM1, WAPL, MBD1, MSANTD2, H2AC7, SLC39A12, IMPG2, EQTN, TRIM13, FUT6, CPSF1, CLK1, NKAIN4, TMEM61, GOLGA8IP, E2F2, ZNF607, CYP2U1, YIPF4, KLHL17,
C1QTNF5, DUT, ARHGEF11, GLB1L2, RPP40, SPATA7, HAUS7, DNASE1L3, MAJIN, TMED4, SNAP91, MRGPRF, ANKS6, OAF, ADGRB3, ACSBG2, PMAIP1, VANGL2, SELP, PTHLH, GPR162, AXL, WRNIP1, COQ4, LANCL1,
CTTN, DGKB, NDUFV1-DT, LAMC3, ZNF197, CXCL9, MTO1, C3orf70, IL33R, UBA5, BEST4, IGF2BP2, CPAP, CACNA1I, GPR137, COMT, UPF3B, ZNF236, EFNB1, ZCCHC3, ZDHHC5, MED7, MAP6, WSCD2, ZNF613,
TNFSF18, SCP2, PSMC3IP, ENOX2, FURIN, FAM218A, PTH2R, RAB6B, VPS36, GRAPL, GLI3, ASCL4, GNAT2, ALKBH1, GRAP2, DENND1A, OIT3, PEX11B, GAL3ST4, GDPD1, WDR44, GAK, CFAP91, SLC5A12, TSN,
MAGED2, ZNF776, SLC16A4, GIPC2, GASK1A, REV3L, MS4A6E, FEZ1, ZBTB7B, KCNE4, SLC12A1, REXO1, CCK, SKI, CCL17, NID1, GNPTAB, PGA3, LRRTM1, PGR, HCAR3, STRA13, MMP10, ELMO2, IGFLR1,
ASAH1, PALM2AKAP2, LARP7, PGC, CNPPD1, CLEC16A, EFNA1, SEMA7A, BTBD10, TBC1D19, IL13, ZCCHC14, FAM193A, ZNF114, SLA2, SART3, ZBTB3, TMC8, NPY5R, C11orf96, EIF4EBP2, RPSA2, KRT4, EPCIP-AS1, ERC1,
GUCY1B1, PTGR1, CLDN10, SCN5A, APOBR, CCT8, PCNX1, HNRNPH3, CYB5D2, USP45, NAPEPLD, COG7, MAPK10, TTC13, SGSM2, RINL, RENBP, FLI1, KLK2, CLRN3, ANXA9, DNAH8, LAMC2, CD1E, IGSF10,
SAFB2, TMEM69, AHCTF1, ANGPTL8, ARHGAP11A, ISG15, APOBEC3A, MSMB, RANBP3L, TTC12, UGT2B7, CDC5L, C8orf48, CCDC181, RRP1, GRIN2A, CUL9, FSTL1, DYNLRB1, NMU, POM121C, FOXC1, SMARCC2, TAF11, SACK1F,
ZNF416, ZFP57, BBLN, PEX11G, ARHGEF40, PHC1, CHCHD7, WASL, FBXO22, SLC6A17, PAH, FMNL3, ZFP62, CARD9, ADO, ZNF619, ASH1L, MYO9A, ADRB1, NBEAL2, HAS2
